# GDP-mannose transmembrane transport

Organism: Macaca mulatta
Source: Gene Ontology annotations
Aspect: biological process
Evidence codes: IBA biological aspect of ancestor

The process in which GDP-mannose is transported across a membrane.

Genes annotated directly (1):
- SLC35D4 (solute carrier family 35 member D4): involved in, IBA

Identifier: GO:1990570
Parent terms: is a purine nucleotide-sugar transmembrane transport
